Gene list: glucosamine-containing compound catabolic process (GO:1901072)
Species: Drosophila melanogaster
Database: FlyEnrichr library GO Biological Process 2018
Set type: genes annotated to a Gene Ontology biological process

Genes (19):
- Cht2 (Chitinase 2)
- Idgf6 (Imaginal disc growth factor 6)
- Idgf4 (Imaginal disc growth factor 4)
- Cht9 (Chitinase 9)
- CG17065 (uncharacterized protein)
- Cht4 (Chitinase 4)
- Idgf1 (Imaginal disc growth factor 1)
- Cht8 (Chitinase 8)
- Cht10 (Chitinase 10)
- Idgf2 (Imaginal disc growth factor 2)
- CG8460 (uncharacterized protein)
- Cht11 (Chitinase 11)
- Cht5 (Chitinase 5)
- Oscillin (oscillin)
- Cht6 (Chitinase 6)
- Cht7 (Chitinase 7)
- Cht12 (Chitinase 12)
- Idgf3 (Imaginal disc growth factor 3)
- Idgf5 (Imaginal disc growth factor 5)
